REPAGLINIDE
Homo sapiens, DGIdb

Targets (14):
- KCNQ1 (potassium voltage-gated channel subfamily Q member 1): PharmGKB
- KCNJ1 (potassium inwardly rectifying channel subfamily J member 1): TEND
- TCF7L2 (transcription factor 7 like 2): PharmGKB
- ABCC8 (ATP binding cassette subfamily C member 8): blocker, inhibitor; ChEMBL, GuideToPharmacology, TTD, TdgClinicalTrial
- NOS1AP (nitric oxide synthase 1 adaptor protein): PharmGKB
- CYP3A4 (cytochrome P450 family 3 subfamily A member 4): PharmGKB
- AR (androgen receptor): DTC
- KCNJ11 (potassium inwardly rectifying channel subfamily J member 11): blocker; ChEMBL, PharmGKB, TEND
- ABCC9 (ATP binding cassette subfamily C member 9): TTD
- SLC30A8 (solute carrier family 30 member 8): PharmGKB
- CYP2C8 (cytochrome P450 family 2 subfamily C member 8): PharmGKB
- NEUROD1 (neuronal differentiation 1): PharmGKB
- NR1I2 (nuclear receptor subfamily 1 group I member 2): PharmGKB
- IGF2BP2 (insulin like growth factor 2 mRNA binding protein 2): PharmGKB
